# spindle elongation

Organism: Aspergillus nidulans FGSC A4
Source: Gene Ontology annotations
Aspect: biological process
Evidence codes: IBA biological aspect of ancestor

The cell cycle process in which the distance is lengthened between poles of the spindle.

Genes annotated directly (1):
- bimC: involved in, IBA

Further genes annotated to more specific terms (8):
alpA, ANIA_02128, benA, bimG, klpA, mipA, plkA, tvp38

Identifier: GO:0051231
Parent terms: is a microtubule-based process; is a cell cycle process; part of spindle organization; part of nuclear chromosome segregation
Child terms with annotated genes: mitotic spindle elongation (9)
